Organism: Homo sapiens
Source: IntOGen compendium of mutational cancer drivers

Drivers (22):
- ERBB2 (erb-b2 receptor tyrosine kinase 2): activating, (6% of 140 samples, HARTWIG_WGS_ESCC_2023)
- APC (APC regulator of Wnt signaling pathway): loss of function, (13% of 140 samples, HARTWIG_WGS_ESCC_2023)
- KMT2A (lysine methyltransferase 2A): loss of function, (4% of 140 samples, HARTWIG_WGS_ESCC_2023)
- SMARCA4 (SWI/SNF related BAF chromatin remodeling complex subunit ATPase 4): loss of function, (8% of 140 samples, HARTWIG_WGS_ESCC_2023)
- NTRK3 (neurotrophic receptor tyrosine kinase 3): loss of function, (6% of 140 samples, HARTWIG_WGS_ESCC_2023)
- PTPRD (protein tyrosine phosphatase receptor type D): activating, (11% of 140 samples, HARTWIG_WGS_ESCC_2023)
- PREX2 (phosphatidylinositol-3,4,5-trisphosphate dependent Rac exchange factor 2): activating, (21% of 140 samples, HARTWIG_WGS_ESCC_2023)
- ARID1A (AT-rich interaction domain 1A): loss of function, (12% of 140 samples, HARTWIG_WGS_ESCC_2023)
- CLIP1 (CAP-Gly domain containing linker protein 1): loss of function, (1% of 140 samples, HARTWIG_WGS_ESCC_2023)
- CDKN2A (cyclin dependent kinase inhibitor 2A): loss of function, (14% of 140 samples, HARTWIG_WGS_ESCC_2023)
- MAP2K4 (mitogen-activated protein kinase kinase 4): loss of function, (2% of 140 samples, HARTWIG_WGS_ESCC_2023)
- RAP1GDS1 (Rap1 GTPase-GDP dissociation stimulator 1): loss of function, (1% of 140 samples, HARTWIG_WGS_ESCC_2023)
- KDM6A (lysine demethylase 6A): loss of function, (4% of 140 samples, HARTWIG_WGS_ESCC_2023)
- ARID2 (AT-rich interaction domain 2): loss of function, (5% of 140 samples, HARTWIG_WGS_ESCC_2023)
- ZBTB16 (zinc finger and BTB domain containing 16): activating, (3% of 140 samples, HARTWIG_WGS_ESCC_2023)
- TP53 (tumor protein p53): loss of function, (70% of 140 samples, HARTWIG_WGS_ESCC_2023)
- TEC (tec protein tyrosine kinase): activating, (1% of 140 samples, HARTWIG_WGS_ESCC_2023)
- KRAS (KRas proto-oncogene, GTPase): activating, (2% of 140 samples, HARTWIG_WGS_ESCC_2023)
- PIK3CA (phosphatidylinositol-4,5-bisphosphate 3-kinase catalytic subunit alpha): activating, (9% of 140 samples, HARTWIG_WGS_ESCC_2023)
- MSN (moesin): loss of function, (1% of 140 samples, HARTWIG_WGS_ESCC_2023)
- SMAD4 (SMAD family member 4): loss of function, (8% of 140 samples, HARTWIG_WGS_ESCC_2023)
- FAT1 (FAT atypical cadherin 1): loss of function, (6% of 140 samples, HARTWIG_WGS_ESCC_2023)

Gene list: Driver genes in ESCC
Parent terms: is a Cancer driver genes, all tumour types
